# abnormality of the carotid arteries

Organism: Homo sapiens
Source: Harmonizome dataset HPO Gene-Disease Associations
Set type: phenotype
Association: gene-phenotype associations by mapping disease genes to disease phenotypes
Measurement: association by data aggregation

Genes (28):
LIMK1, FANCF, PALB2, FANCL, FANCC, FANCM, FANCI, SLX4, FANCE, CLIP2, PPARG, FANCB, FANCA, ERCC4, GTF2IRD1, RAD51C, FANCD2, ATP7A, GTF2I, BRIP1, ELN, TBL2, PTCH1, BAZ1B, BRCA2,
FANCG, RFC2, SLC2A10

Link: http://compbio.charite.de/hpoweb/showterm?id=HP:0005344
